CYP4F32P
Homo sapiens, miEAA, NPInter precursor

microRNAs (3):
- hsa-mir-148b
- hsa-mir-150
- hsa-mir-6807
